positive regulation of silent mating-type cassette heterochromatin formation
Saccharomyces cerevisiae S288C, Gene Ontology annotations

Any process that increases the frequency, rate, or extent of heterochromatin formation at silent mating-type cassette.

Identifier: GO:0090055
Synonyms: positive regulation of chromatin silencing at silent mating-type cassette; positive regulation of silent mating-type cassette heterochromatin assembly
Parent terms: is a positive regulation of heterochromatin formation; is a regulation of silent mating-type cassette heterochromatin formation
Regulates: positively regulates silent mating-type cassette heterochromatin formation
Aspect: biological process
Evidence codes: IGI genetic interaction; IMP mutant phenotype

Genes annotated directly (1):
- FKH1 (forkhead family transcription factor FKH1): involved in, IGI with SIR1 PMID:10747051; IMP PMID:10747051; IGI with SIR1 PMID:18045995; IGI with CLB5 PMID:18045995
